# alpha-motoneuron

Organism: Homo sapiens
Source: Harmonizome dataset TISSUES Text-mining Tissue Protein Expression Evidence Scores
Set type: tissue
Association: protein-tissue associations from automated text-mining of biomedical literature
Measurement: association by text-mining

A large, heavily myelinated neuron found in the brainstem and spinal cord, responsible for the contraction of skeletal muscles. (BRENDA Tissue and Enzyme Source Ontology, BTO_0003805)

Genes (67):
CAPN15, IGHMBP2, JMJD6, GABBR1, EMP3, LEO1, NTF3, GNB5, ARPP21, SYP, EPB41L1, MYBPC1, CHAT, FAS, SP9, SMN2, KIF21A, PHOX2A, SLC17A5, GFAP, BAG2, ABCC8, AIF1, NTF4, TAC1,
GALR2, TRIM37, AP1M2, GDNF, GJB1, AP2M1, ZFPM1, CFL1, WNT2, CST7, MYL12A, SMN1, DNAH8, NEUROG3, EIF4G2, ADRA1A, MNX1, TARDBP, GRIK1, BAG1, CLEC3A, SOD2, TRH, MAEA, CLEC2B,
CLEC10A, ACHE, SUCLG2, GAL, ID2, SLC17A7, PFN1, SLC17A6, TGM2, SPTA1, NOS1, CSN3, ISL1, MCM8, CALCA, MARCHF7, JAG1
